ESS1 ENDOMETRIUM
Homo sapiens, Enrichr library Cancer Cell Line Encyclopedia

Set type: genes highly expressed in a cancer cell line relative to other lines
Resource: https://portals.broadinstitute.org/ccle/home

Genes (54):
- ABCA4 (ATP binding cassette subfamily A member 4)
- ADGRL4 (adhesion G protein-coupled receptor L4)
- AIF1L (allograft inflammatory factor 1 like)
- APLNR (apelin receptor)
- ATP1A2 (ATPase Na+/K+ transporting subunit alpha 2)
- CAPSL (calcyphosine like)
- CH25H (cholesterol 25-hydroxylase)
- CHI3L1 (chitinase 3 like 1)
- CMKLR1 (chemerin chemokine-like receptor 1)
- COLEC10 (collectin subfamily member 10)
- CPA2 (carboxypeptidase A2)
- CPA5 (carboxypeptidase A5)
- CSF2 (colony stimulating factor 2)
- CSF3 (colony stimulating factor 3)
- CXCL10 (C-X-C motif chemokine ligand 10)
- CXCL6 (C-X-C motif chemokine ligand 6)
- DENND2A (DENN domain containing 2A)
- DRAXIN (dorsal inhibitory axon guidance protein)
- DRC10 (dynein regulatory complex subunit 10)
- ECSCR (endothelial cell surface expressed chemotaxis and apoptosis regulator)
- EMX2 (empty spiracles homeobox 2)
- FAM66C (family with sequence similarity 66 member C)
- FLOT1 (flotillin 1)
- GGT5 (gamma-glutamyltransferase 5)
- H2BC17 (H2B clustered histone 17)
- IL1A (interleukin 1 alpha)
- IL1B (interleukin 1 beta)
- IL1R2 (interleukin 1 receptor type 2)
- IL22RA2 (interleukin 22 receptor subunit alpha 2)
- KISS1 (KiSS-1 metastasis suppressor)
- LHX8 (LIM homeobox 8)
- LOC100507008
- LOC100507429
- LOC100507477
- LOC255130
- LOC283404
- LRRC55 (leucine rich repeat containing 55)
- MGARP (mitochondria localized glutamic acid rich protein)
- MMP3 (matrix metallopeptidase 3)
- NXPH2 (neurexophilin 2)
- OR2B6 (olfactory receptor family 2 subfamily B member 6)
- OSCAR (osteoclast associated Ig-like receptor)
- PADI3 (peptidyl arginine deiminase 3)
- PIPOX (pipecolic acid and sarcosine oxidase)
- PTGDS (prostaglandin D2 synthase)
- RAB42 (RAB42, member RAS oncogene family)
- SIRPB1 (signal regulatory protein beta 1)
- SP8 (Sp8 transcription factor)
- SPACA6 (sperm acrosome associated 6)
- ST6GALNAC5 (ST6 N-acetylgalactosaminide alpha-2,6-sialyltransferase 5)
- SUSD2 (sushi domain containing 2)
- TOGARAM2 (TOG array regulator of axonemal microtubules 2)
- TSPAN18 (tetraspanin 18)
- VSTM2L (V-set and transmembrane domain containing 2 like)
